Severe Combined Immunodeficiency, Autosomal Recessive, T Cell-Negative, B Cell-Positive, NK Cell-Negative
Rattus norvegicus, Rat Genome Database disease ontology annotations

Identifier: DOID:9003214
Synonyms: JAK3-RELATED CONDITION; SCID, autosomal recessive, T-negative/B-positive type; SCID, T Cell-Negative, B Cell-Positive, NK Cell-Negative; T-B+ SEVERE COMBINED IMMUNODEFICIENCY DUE TO JAK3 DEFICIENCY
Parent terms: is a severe combined immunodeficiency
Evidence codes: ISO sequence orthology

Genes annotated directly (1):
- Jak3 (Janus kinase 3): ISO from CTD; ISO from OMIM; ISO from ClinVar PMID:10900158; 1 more
